Gene set: glucose transmembrane transporter activity
Species: Homo sapiens
Database: Harmonizome dataset GO Molecular Function Annotations 2023
Description: Catalysis of the transfer of the hexose monosaccharide glucose from one side of the membrane to the other. (Gene Ontology, GO_0005355)
Link: http://amigo.geneontology.org/amigo/term/GO:0005355
Set type: molecular function
Association: gene-molecular function associations from curated gene annotations
Measurement: association by literature curation

Genes (25):
SLC45A2, SLC5A2, SLC60A2, PPBP, SLC5A3, SLC2A7, SLC2A9, SLC2A2, SLC2A12, SLC5A9, SLC2A6, SLC5A11, SLC2A10, SLC45A1, SLC2A8, SLC2A3, SLC2A14, SLC5A4, SLC5A10, SLC5A1, SLC2A1, SLC60A1, SLC2A4, SLC2A11, SLC2A5
